HAUS complex
Homo sapiens, Gene Ontology annotations

A protein complex that localizes to interphase centrosomes and to mitotic spindle tubules and regulates mitotic spindle assembly and centrosome integrity; in human, the complex consists of eight subunits, some of which are homologous to subunits of the Drosophila Augmin complex.

Identifier: GO:0070652
Synonyms: HAUS augmin complex
Parent terms: is a microtubule associated complex
Aspect: cellular component
Evidence codes: IBA biological aspect of ancestor; IDA direct assay; IEA electronic annotation; IPI physical interaction

Genes annotated directly (8):
- HAUS1 (HAUS augmin like complex subunit 1): part of, IDA PMID:19369198; IDA PMID:19427217; IPI PMID:20360068; IEA; 1 more
- HAUS2 (HAUS augmin like complex subunit 2): part of, IDA PMID:19369198; IDA PMID:19427217; IPI PMID:20360068; IEA; 1 more
- HAUS3 (HAUS augmin like complex subunit 3): part of, IDA PMID:19369198; IDA PMID:19427217; IPI PMID:20360068; IEA; 1 more
- HAUS4 (HAUS augmin like complex subunit 4): part of, IDA PMID:19369198; IDA PMID:19427217; IPI PMID:20360068; IEA; 1 more
- HAUS5 (HAUS augmin like complex subunit 5): part of, IDA PMID:19369198; IDA PMID:19427217; IPI PMID:20360068; IEA; 1 more
- HAUS6 (HAUS augmin like complex subunit 6): part of, IDA PMID:19369198; IDA PMID:19427217; IPI PMID:20360068; IEA
- HAUS7 (HAUS augmin like complex subunit 7): part of, IDA PMID:19369198; IDA PMID:19427217; IPI PMID:20360068; IBA
- HAUS8 (HAUS augmin like complex subunit 8): part of, IDA PMID:19369198; IDA PMID:19427217; IPI PMID:20360068
